# ITM2B-related cerebral amyloid angiopathy 2

Organism: Caenorhabditis elegans
Source: Alliance of Genome Resources disease annotations
Evidence codes: IEA electronic annotation

A cerebral amyloid angiopathy characterized by ataxia, intention tremor, psychosis and dementia that has material basis in an autosomal dominant mutation of the ITM2B gene on chromosome 13q14.2.

Associated genes (1):
- itm-2 (Integral membrane protein 2): implicated via orthology, IEA based on ITM2B (Hsa)

Identifier: DOID:0070030
Synonyms: ADAN AMYLOIDOSIS; cerebellar ataxia, cataract, deafness, and dementia or psychosis; familial Danish dementia; FDD; heredopathia ophthalmootoencephalica; HOOE
Parent terms: is a autosomal dominant disease; is a cerebellar ataxia; is a dementia; is a cataract; is a Deafness; is a cerebral amyloid angiopathy
